# PRKD1 (protein kinase D1)

Organism: Homo sapiens
Source: KEA3, PhosD.All library
Content: substrates predicted by PhosD

Predicted substrates (475):
RHOC, MAP3K7, LCK, JAK2, ARHGAP8, BTK, STK11, SH3RF1, WASL, GAB1, MAP3K11, FER, MAPKAPK5, ANKZF1, APC2, KIDINS220, PTPRO, BLNK, NF2, NFKB2, FGFR4, MAPK9, RANBP2, AXL, PTPN14,
TNK2, TNS2, APC, NEK2, HSPB8, ASB10, IKBKE, HIC1, DLC1, SF3B1, RPTOR, SQSTM1, ARF1, SORBS2, TEC, PICK1, SORBS3, MARK1, CLK2, ATF2, COPB1, DUSP15, EGFR, AKT1, ZHX1,
LATS2, PAK4, KCNIP3, LTK, ASB6, NRK, CTTNBP2, IBTK, GIT1, TRPM7, PASK, GRB2, ATF3, DAXX, CACNB2, VAV3, CSK, ITPR1, CTTN, ASAP2, IKBKB, MST1R, CABP1, ARHGEF11, ARF5,
FERMT2, CACNB4, NFKBIA, BCORL1, CRKL, PTPRB, SOS2, LRRK1, CSNK1G2, HUNK, SPTA1, RAG1, PTPRF, ARHGAP32, WWP2, CNOT9, REM1, MAP2K4, IQGAP1, EGR1, CACNB1, ASAP1, PRKCQ, FYN, RAPH1,
GLI2, SUZ12, IRS4, EIF4G1, TRIB3, LIMK1, MAPKAPK2, CAMTA2, CREB1, SMURF2, DSTN, CTNND2, ZAP70, DYRK1B, ITPR3, SNX17, PRKG1, STAM2, ATF1, RPS6KA4, L3MBTL3, CRYAA, MAPK8IP2, RPS6KA3, ZBTB16,
PTPN1, EFS, EPHA2, GCN1, CD2AP, PRKCI, MAPK8IP1, SRPK2, PRKAA1, PLD1, NCS1, HDAC7, IFRD1, CSNK2A2, PRKCH, HDAC8, NUMB, CAMK1, JUN, CEBPA, PTPRJ, PRKD1, PTPRU, PAK6, NTRK3,
PSMD1, CERT1, EZR, PRKCZ, BCL6, MAP3K8, CTNND1, IKZF2, SALL1, PRKCA, CRYAB, AFDN, PRKCE, AGAP2, ZBTB33, TNS3, MET, RAF1, RAC2, IKZF4, TNS1, CLTC, TRPC3, CFL1, PIK3CA,
CDK6, EFTUD2, RYR2, MAP4K1, NLK, CHUK, SSH1, HDAC4, MAP3K5, PLXNB2, PPFIA4, MAFF, CSNK1D, ITK, PLK1, KPNB1, LCP2, RFXANK, DNMBP, PTPRZ1, TLR4, PDGFRA, ABL2, PPP2R1A, ARHGEF5,
ARFIP2, CACNB3, SIK1, NFE2L2, XPO6, RAC1, HTT, NTRK1, TESK1, PKD1, XPO1, SSH3, GLIS2, CACYBP, MARK3, CKAP5, ZBTB7B, ZBTB1, ARHGEF2, ZNF92, PREX1, RIN3, STK4, SIK2, ARHGAP29,
SMURF1, REST, IGF1R, HDAC1, SOS1, PTK2, PPP1R12A, KIT, RET, TRIP10, FGFR1, ROCK1, RPS6KA2, SHC1, INPP5D, ERBB3, ARHGAP17, DDR1, CDC42, ERBB2, CSNK2A1, ETV6, S100A10, SH3RF2, MYO7A,
KLF4, POGZ, DAPP1, MAP3K3, KANK1, PRKDC, BCL3, PRKD3, ACTN4, GSK3A, SHANK2, CHN2, MAPK8, SSH2, FLT1, BCOR, PIK3R1, UTRN, SH2D2A, PLCG2, DTNA, RPS6KB1, IRS2, IKZF3, MAPK13,
SH3BP2, CLASP2, ZNF451, MYD88, CAND1, AP3D1, MAPKAPK3, KDR, STK39, ABL1, PAK1, MAPK1, HDAC9, ZNF436, RPS6KA1, RALGDS, IRS1, RIMS1, BUB1B, PHLPP1, RASA1, DOK1, ATR, BCR, FGD1,
TNPO1, DAB1, DNM2, ADNP, PKP2, PTEN, HDAC5, RHOA, BAIAP2, CFL2, LTA4H, HDAC3, ERBB4, ATF6, RICTOR, RAB8B, VAV1, PTPN12, RRAS2, RAB11FIP2, JDP2, ARF3, PRKACA, CSNK1E, GPRASP1,
CSNK1A1, ASB17, PAK2, VASP, CEBPB, LRRK2, SRPK1, MYLK, ADAP1, PLXNB1, IKZF1, SHB, RAPGEF2, HCK, IRAK1, ATM, TGFBR2, CDK1, WAS, RAN, STAT1, PTPRK, SH3PXD2A, RAB5B, JAK1,
HSPB1, ARHGEF6, PKN1, PKN2, YY1, PSMD2, MTOR, MAPK14, TSSK4, FGFR2, SGK1, PTPN11, SOCS7, ARMC8, WNK4, APBB1IP, GRK5, GRB10, RAB1A, PTPN6, CAMKK1, INSR, RPS6KA5, HIPK3, PLCG1,
ARHGEF7, LYN, RHOU, TNIK, CTNNB1, RRAS, DNM1, SH2B3, AKAP13, TBC1D4, PTPRM, CBL, SH2B2, ANKRA2, USP9X, SLC2A4RG, CHEK1, NFKB1, NFKBIE, SP1, DYRK1A, RHEBL1, HRAS, GRAP, GTF2H1,
PTPRG, SHANK3, GSK3B, TRRAP, ALK, ABI1, NEDD4L, PLD2, FYB1, AURKB, KCNA2, EPHB2, PDGFRB, PDPK1, CDK2, SIGIRR, MAPK10, SYK, ECT2, BIN1, TGFBR1, CBLL1, NTRK2, TAOK1, LIMK2,
SNTB2, PITPNA, RIF1, GAB2, TJP1, RAB5A, ASB4, CAMK2A, TLR1, PRKD2, APBB1, HDAC6, BRAF, RAB3D, RYK, DAB2IP, RYR1, STAT2, APPL1, PTPN13, PHLDA1, ANKRD11, NUDC, MAPK6, DLG5,
PI4K2B, STK3, SRI, WNK1, MARK2, NCK1, SRC, HECW2, SH3KBP1, PRKCD, TNK1, PTK7, XPOT, CREM, PHLPP2, TSC2, DGKZ, ZNF35, NOTCH1, CSE1L, JUP, ILK, MARK4, HDAC2, PLXNA1
